Organism: Caenorhabditis elegans
Source: Alliance of Genome Resources curated wild-type expression

Genes expressed here (20):
- atf-2 (Transcription factor atf-2): (Nematoda Life Stage, in situ reporter) PMID:16310763
- B0303.11 (Solute carrier family 12 protein B0303.11): (Nematoda Life Stage, in situ reporter) PMID:7581455
- ces-2 (Transcription factor ces-2): (Nematoda Life Stage, in situ reporter) PMID:16310763
- daf-14 (Smad-related protein daf-14): (Nematoda Life Stage, in situ reporter) PMID:10625546
- egg-6 (Leucine-rich repeat-containing protein egg-6): (Nematoda Life Stage, in situ reporter) PMID:22278925
- fmo-4 (Flavin-containing monooxygenase): (Nematoda Life Stage, in situ reporter) PMID:27010030
- K05B2.2 (RAB6-interacting golgin;Ras-associating domain-containing protein): (Nematoda Life Stage, in situ reporter) PMID:24098140
- let-23 (Receptor tyrosine-protein kinase let-23;receptor protein-tyrosine kinase): (Nematoda Life Stage, expression assay) PMID:33526581
- let-4 (Leucine-rich repeat-containing protein let-4): (Nematoda Life Stage, in situ reporter) PMID:22278925
- let-653 (Protein let-653): (Nematoda Life Stage, in situ reporter) PMID:27482894
- lin-48 (Transcription factor ovo-like homolog lin-48): (Nematoda Life Stage, in situ reporter) PMID:14758362; (Nematoda Life Stage, in situ reporter) PMID:11532910
- lpr-1 (Lipocalin domain-containing protein;Lipocln_cytosolic_FA-bd_dom domain-containing protein): (Nematoda Life Stage, in situ reporter) PMID:28040739
- mua-3 (Transmembrane cell adhesion receptor mua-3): (Nematoda Life Stage, immunohistochemistry) PMID:11470828
- nhr-25 (Nuclear hormone receptor family member nhr-25): (Nematoda Life Stage, in situ reporter) PMID:10971653
- nhr-85 (Nuclear hormone receptor family member nhr-85): (Nematoda Life Stage, in situ reporter) PMID:14738886
- npr-1 (Neuropeptide receptor npr-1): (Nematoda Life Stage, in situ reporter) PMID:12410311
- paqr-3 (Progestin and AdipoQ Receptor family): (Nematoda Life Stage, in situ reporter) PMID:21712952
- sta-2 (Signal transducer and activator of transcription b): (Nematoda Life Stage, in situ reporter) PMID:21575913
- str-143 (Serpentine receptor class r-10): (Nematoda Life Stage, in situ reporter) PMID:29293491
- str-148 (Serpentine receptor class r-10;Seven TM Receptor): (Nematoda Life Stage, in situ reporter) PMID:29293491

Further genes annotated to more specific terms (30):
aff-1, bli-5, C06G1.1, cgt-1, cki-1, daf-6, dex-1, dpy-31, F25H8.21, F44A2.3, fasn-1, gck-3, grd-2, grd-6, grl-19, lin-12, lpr-3, myrf-1, nas-37, nhr-58, phy-4, pod-2, ptc-3, ptr-4, qua-1,
sid-2, spsb-1, srv-1, ten-1, wrt-10

Structure: excretory duct cell
cell that forms the duct of the excretory system.
Identifier: WBbt:0004540
Parent terms: is a interfacial epithelial cell; part of excretory system
Child terms with annotated genes: excretory duct (33)
